Disease: Kaufman oculocerebrofacial syndrome
Species: Rattus norvegicus
Database: Rat Genome Database disease ontology annotations
Description: A syndromic intellectual disability characterized by developmental delay, growth retardation with a small head circumference, facial dysmorphisms, and low cholesterol levels that has material basis in homozygous or compound heterozygous mutation in the UBE3B gene on chromosome 12q24.11.
Identifier: DOID:0111456
Synonyms: blepharophimosis-ptosis-intellectual disability syndrome; blepharophimosis-ptosis-mental retardation syndrome; BPIDS; BPID syndrome; KOS; oculocerebrofacial syndrome, Kaufman type
Parent terms: is a autosomal recessive disease; is a syndromic intellectual disability; is a blepharophimosis; is a microcephaly; is a syndrome; is a Facies; is a Congenital Limb Deformities
Evidence codes: ISO sequence orthology; ISS sequence or structural similarity

Genes annotated directly (1):
- Ube3b (ubiquitin protein ligase E3B): ISO from OMIM; ISO from ClinVar PMID:17576681; ISO from CTD PMID:28003368; 1 more
